Organism: Homo sapiens
Source: DisGeNET, all sources
Class: Disease or Syndrome

Score below 0.1, mostly text-mined (8):
ENO2, IDH1, MBP, OCA2, S100B, SLC2A1, ALDH5A1, PEA15

Disease: Neurological morbidity
UMLS: C1301721
